Iliac crest serration
Homo sapiens, Human Phenotype Ontology gene annotations

Irregularities of the iliac crest that produce the appearance of a lace border around it.

Identifier: HP:0008786
Synonyms: Irregular lacy iliac crest; Lacy appearance of iliac crest
Parent terms: is a Irregular iliac crest

Genes with this phenotype in their diseases (3):
- DYM (dymeclin): Dyggve-Melchior-Clausen disease (OMIM:223800); Smith-McCort dysplasia 1 (OMIM:607326, 1/1); Dyggve-Melchior-Clausen disease (ORPHA:239, frequent)
- GPX4 (glutathione peroxidase 4): Spondylometaphyseal dysplasia, Sedaghatian type (ORPHA:93317, very frequent); spondylometaphyseal dysplasia, Sedaghatian type (OMIM:250220)
- PAM16 (presequence translocase associated motor 16): autosomal recessive spondylometaphyseal dysplasia, Megarbane type (OMIM:613320)
